BL2840 (UIMC1)
Homo sapiens, Harmonizome dataset NURSA Protein Complexes

Set type: protein complex
Association: protein-protein complex associations by identification of protein in complex recovered using IP-MS
Measurement: protein complex by immuno-precipitation followed by mass spectrometry

Genes (889):
HSPA2, ILF2, ARFGAP3, TOPBP1, SYMPK, SNU13, INTS1, RBM10, HACD3, MTOR, MRM3, EIF2A, POLR3A, FUBP1, SRSF3, RPS8, OTUB1, OGFR, MELK, PAXIP1, NUP153, ACIN1, DHX15, GAPVD1, HNRNPH2,
APOL2, XRCC5, WAPL, GGA3, PDHA1, GLYR1, TNPO1, FBLL1, PTPN12, HSPA9, HADHB, UCHL5, SFPQ, UBQLN1, NONO, IPO11, YWHAQ, FAM50B, PSMC6, UBR5, ECI2, PRDX6, ABRAXAS2, THRAP3, S100A7,
DLAT, U2SURP, SUPT5H, TOP1, DNAJA1, TRIM16, DDX46, HNRNPUL1, AIP, EXOSC10, VTA1, ACTR1A, RAD50, YWHAE, EIF3M, NCAPH, DDI2, HNRNPM, SF3B3, EHBP1L1, TANC1, UGDH, TBC1D4, USO1, DAP3,
PKN1, ARFGEF1, PHGDH, SULT1A4, POLR2E, ACTB, BABAM2, BCAS2, BAG6, CLNS1A, SF3A1, NPAT, UGP2, HNRNPD, SBNO1, FHL3, BRCC3, UBE2O, POLD1, SF3A3, SNAPC4, CPS1, HSPA1L, SSBP1, BYSL,
RPS2, VAT1, EIF2S1, VPS52, COPG2, RRM2, DDX50, NIBAN2, SNRPB2, RAB6A, NHP2, RBMXL1, RRN3, PCBP3, TOP2B, UBA1, EIF3K, POLR3C, TTC38, PSME2, LACRT, SNX2, HDLBP, HECTD3, C4B,
TANC2, RPS4X, SCAPER, GTF3C3, CMIP, JUP, COPB1, ACTL6A, ATP6V1H, SNRPA1, PBRM1, CLTC, ST13, CSE1L, RPL27, OR5F1, COG4, ATXN10, NOP2, RPL8, NOLC1, LDLR, PPFIBP1, TOP2A, COPS8,
DDX3Y, CCT7, RFX5, TRUB1, SMC3, TUBB2A, HNRNPH3, RAVER1, EFHD2, SH3GL1, POLR1G, ROCK2, NUMA1, RABGAP1, RPS10, MYL6, UIMC1, PDS5A, HNRNPA3, MCM7, KPNA2, KIF23, RRM1, NUP160, HOOK3,
TLE3, RPL9, PSMC3, SLTM, RPS27A, DDB1, EIF4A2, ARMC6, GPS1, DDX39A, RPL11, ACTA1, CNOT3, STAT3, ATAD3B, RRP1, RIN1, CCT8, EFTUD2, HECTD1, RPS3A, ARHGEF12, NOP58, H2AZ2, TAF9,
NCBP1, ATP5F1C, PRPF40A, GOPC, AHNAK, NFKB2, HNRNPC, CHD4, SRSF9, MUC16, DDX5, ATP2A2, COASY, SEPTIN7, MOB1B, UBL4A, PSMD11, NDRG3, XPO6, EIF3E, AP3B1, WNK1, RPLP0, SMARCA5, WASHC5,
DRG1, BUB3, MATR3, HNRNPA2B1, TUBA1B, SHROOM3, FLYWCH2, SPTBN1, PTDSS1, ANLN, CBS, PDCL, TCP1, SERPINB3, HSPH1, UMPS, SRSF1, RPL19, SHC1, CLASP1, ZMYND8, VDAC2, CAND1, H1-3, RPL28,
PDE3A, HSPA6, RFC1, DDX19B, MCM3, HNRNPF, TADA1, TIMELESS, NDRG1, CDK6, COLGALT1, GBF1, LMNA, DNMT1, HSPA1B, PAK2, HSPBP1, DDX24, NOP56, HNRNPCL1, ACLY, TBC1D17, CUL4A, ECT2, SAMHD1,
TBC1D15, CNOT11, TUBGCP2, PDCD6IP, SNAPC2, AIFM1, MSTO1, PABPC4, PFKP, CNOT1, MAP2K2, CCT4, QKI, CNOT2, SMC1A, MAP2K1, IPO9, GMPS, MCM4, POLR1C, PNO1, NELFCD, PUM1, IK, SNRPE,
FIP1L1, DDX23, ARAF, PACS1, RPL23A, CNOT12, WDR82, MTREX, RPLP1, RSL1D1, DDX6, RPL3, NUP43, SRP68, NMNAT1, PLOD3, AKAP13, FLNB, SF3B1, SPR, RBM28, RNH1, GCLM, IPO8, OXSR1,
PDHX, NCDN, TUBAL3, CUL4B, TARDBP, COPZ1, PSMD14, SNX1, AAR2, COPS7A, CTNND1, KIF14, FERMT2, SLC25A6, HNRNPA0, SAR1B, KARS1, NPEPPS, IPO7, NUP93, KPNA3, FKBP15, HSP90B1, TICRR, PMVK,
SNRPB, ETF1, PKM, PSMD4, MVP, RPL14, DCTN1, YWHAZ, RRP1B, ARFGEF2, POLR1A, NCAPG, RPS17, TKFC, PSMD2, HNRNPH1, RPS9, PCBP1, HSPA8, CCDC88A, APPL1, NUP88, PSMD5, DNM2, XRCC6,
CALML5, MYO1E, SHCBP1, PSMC2, PUF60, ETS2, GTSE1, HSPB1, SPAG5, YWHAB, CTPS1, LDLRAP1, PRKAA1, TRIM33, HIP1R, RPL13A, FANCI, AFG2A, RPS14, SRP14, LIG3, HSP90AA1, TP53BP1, RPL15, HNRNPR,
PATL1, YKT6, INF2, NR3C1, EIF4A3, PKP3, RBBP4, POLD2, PTPN23, UBXN7, ANO1, UBE2K, ATAD3A, HSPA5, TBC1D5, PRPF6, FASN, ACACA, GTF2I, GMDS, RAB3GAP2, GCN1, PDXDC1, DIAPH2, TMPO,
NSUN2, SMC2, PSMC1, RBM45, LIG1, PRRC2A, SMARCA2, SRSF7, TTK, CAPN1, KDM5C, ACBD3, STAT1, B3GLCT, ATP5F1A, RRP12, LMNB2, NSUN5, KIFC1, CNOT9, H2BC13, TUBA3E, SNRPD1, MTA2, SMARCC1,
EHD1, KPNB1, SCRIB, KIF22, MAGED2, USP24, SMARCE1, RPL6, NACA, DYNC1LI1, AP2A1, FBL, LMNB1, PRDX1, XPO1, SNRPD3, ARHGAP1, GAPDH, SF3B4, LRRC59, SND1, NUP98, ISY1, ECPAS, HNRNPL,
RPRD2, TTF2, NACC1, HNRNPAB, H2BC10, GCFC2, CBR1, TTI1, ATP6V1B2, XPO4, RPRD1B, ARID2, DDX18, RUVBL2, TAF6, RFC5, DCD, SUGT1, RANGAP1, CCT3, IMPDH2, RPS13, MTHFD1, MDC1, DKC1,
DSG1, COPG1, CSNK2A1, SNX6, NUP210, MMS19, S100A9, ZBED1, PBK, DNAJA2, ALYREF, SCAF11, SLC25A4, CPT1A, FLNA, RPS18, SMARCA1, ANKS1A, RARS1, PDCD10, BABAM1, RFC3, TUBB6, SH3GLB1, EEF1A1,
LRRC40, RPLP2, PRRC2C, RPS25, EPB41L2, RPL12, RPS11, EXOSC9, RBM39, CAPZA1, SART1, RPA2, NUP205, EIF3F, RIF1, RFC2, IARS1, DARS1, SEC14L1, RBM25, H1-10, BARD1, DDX54, SHOC2, KIF2C,
KPNA1, RBM15, ARFIP1, GET4, FEN1, RPL10, LCN1, NEK7, COPS5, CAD, WRNIP1, AIMP2, RPA1, FAF1, IMMT, LAS1L, ABRAXAS1, UBXN6, PDCD4, SEPTIN2, IPO4, VARS1, EWSR1, CSTF3, GATAD2B,
TBL1XR1, PTBP1, H1-2, RRBP1, RPL5, RACGAP1, RFC4, PDE4DIP, ATP5F1B, SMARCAD1, CLTCL1, CNOT7, MAPRE1, ANXA7, UBE2S, HNRNPU, SYNCRIP, HRNR, TLN1, PHB2, TUBA4A, HADHA, NUP214, TRIP13, SMARCB1,
ARHGEF1, PRKDC, RBM14, HEATR1, TBC1D9B, PGAM5, MSH6, TPR, AHCTF1, PCBP2, TBL3, CWC15, CNOT10, RPL4, ECH1, AP1G1, DCTN2, MARS1, TAF10, VIM, H4C15, HSPD1, LARS1, RBMX, CKAP5,
U2AF2, CAPG, EIF4A1, MSH2, TNS3, GTF2IRD1, U2AF1, FNBP1L, RUFY1, NUP188, TUBB4B, RPL7, PCMTD1, RPL7A, DDX3X, IRAK4, AP2B1, TUBA1C, HSP90AB1, GTF3C2, AKT1S1, RPL22, H2AC8, C17orf75, HELLS,
RANBP2, UNC45A, SF3B2, VPS53, PARP1, RPS6, CCT5, EEF1D, VPS13A, HNRNPA1, OTULIN, ACTG2, POLR1B, DDX17, TAF4, NUP155, CHD8, EIF2S3, ARHGEF2, NCAPD2, PRKAR2A, DIAPH3, RPS20, CCT6A, BRAT1,
MRPL39, TFIP11, H4C16, CACYBP, SLC25A5, ELK4, CTNNA1, NAT10, EXOC4, IQGAP1, EBNA1BP2, NFRKB, COPA, PALB2, AP1B1, RPL29, PSMB2, MYH9, RPL18, PIP, RPS19, RBM3, TRIM28, UBA52, SEC16A,
HNRNPDL, SPTAN1, MED4, CLASP2, RPL31, PSPC1, PSMA5, PLIN3, RPS6KA3, DAB2, SMU1, SNW1, SPART, SNRNP200, EEF1A2, TBCB, PDCD11, ABHD14B, GLRX3, NOP9, PPFIA1, KHDRBS1, TRIP12, ACTC1, RPL26,
HAT1, HCFC1, OGDH, ENO2, DIDO1, ANXA11, NCAPD3, MCM5, NPM1, FAM114A2, YWHAG, VANGL1, RPS28, SMARCC2, TIMM44, RPN1, HNRNPK, CIP2A, ABCF3, EXOSC6, RAI1, TUBB3, TUBG1, GNL1, AHSA1,
STAT5B, TBC1D23, DDX47, PSME3, POLDIP3, SMC4, CEP170, WDR5, SEPTIN9, KIF1C, HLTF, VCL, DDX41, DDX19A, RPS4Y1, MTDH, ERCC3, MON2, CAPZB, TBL2, DDX21, HUWE1, MRPS28, FUS, MAP2K7,
CDK4, TTI2, BLM, EEF1G, PLIN2, DLST, USP14, RIC8A, AKAP8L, PHB1, RUVBL1, RPS16, EIF4G1, MAD1L1, RAB3GAP1, H1-1, RPS6KA4, CHTF18, KPNA6, UBA5, ATP6V1A, SLC25A3, TRRAP, GEMIN5, CTNNBL1,
KIF11, TUBA3C, DDX56, ACTG1, LONP1, DSP, DYNC1H1, MKI67, COG5, PSMD13, ATG3, TUBA1A, GTF3C5, RXRB, GSDME, EXOSC3, HTATIP2, TCOF1, POLR1E, DHX9, DEK, DIMT1, HGH1, IPO5, PLA2G4A,
RPL13, NUDC, DNM1L, COIL, CDC5L, PLOD1, CSTA, PTBP2, PRPF19, AIMP1, USP28, SMARCA4, CCAR2, PCMT1, NELFB, TAF6L, EMD, TTC27, ELAVL1, SCAF8, GTPBP4, DIAPH1, FMNL1, AZGP1, HDAC1,
CDC6, DDX52, CDK9, CCNB1, TUBB, RPL21, ANXA1, NUP107, RPL10A, CKAP4, DNAAF5, BRCA1, TELO2, RPL17P39, DDIT4, NUP133, LUC7L2, ARCN1, API5, RPS3, GPN1, HSPA4, MYBBP1A, PSME1, MRPS5,
RBBP7, CAPRIN1, TTC4, PSMC5, HSPA1A, EPRS1, NUCLEOLIN, SH3GLB2, DECR1, PLRG1, PRPF8, COG6, PSMD7, CCT2
